Organism: Homo sapiens
Source: Enrichr library Enrichr Submissions TF-Gene Coocurrence
Set type: genes that most often occur with a transcription factor in gene lists submitted by users
Resource: http://amp.pharm.mssm.edu/Enrichr

Genes (299):
HSPA5, BCL6, CCND2, YBX1, IRF1, LDHA, GADD45B, GSN, HERPUD1, TSC22D3, GNAS, FTH1, NFKBIA, PABPC1, RPS2, FSCN1, IRS2, NFIL3, BASP1, RPS29, PIM1, SLC7A5, VIM, ZFP36L1, XBP1,
EMP1, ENO1, RPL35, RPS24, ID3, APP, EZR, HSP90AA1, DNAJB1, NOP53, DUSP6, DDOST, TUBB4B, YWHAZ, TFRC, AHNAK, IFITM2, TUBA1A, FN1, TAGLN2, GAPDH, ACTN1, CCN2, RHOC, TXNIP,
S100A11, PFN1, LY6E, CALR, YWHAQ, ID2, RPL37A, CEBPA, PLK2, HMGCS1, GSTP1, CTDSP2, PKM, RPS21, ITM2B, FOXO3, DYNLL1, HSPA1A, NFKBIZ, SAT1, SQSTM1, ANXA1, MAFF, ANXA5, OAZ1,
HOOK2, JUNB, MYADM, SGK1, INSIG1, MYL12A, RPL13, MIF, LGALS1, RPS11, APOE, KLF9, GPX1, NPC2, YWHAH, IER5, ALDOA, KLF6, SDC4, CXCR4, SLC38A2, HSPB1, HSP90B1, SH3BGRL3, BCL3,
MIDN, RPS9, SOCS3, MKNK2, NCOA3, RPL8, HOOK1, TPI1, CD44, CEBPD, DDIT3, NUCLEOLIN, CTSD, MYH9, HSPH1, CEBPB, GLUL, CIRBP, IRF2BP2, KLF4, LASP1, CCND1, DNPEP, PIM3, MT2A,
MYC, TIMP2, BSG, PPP1R15A, RGS2, TRIB1, HNRNPA2B1, H3-3B, ARHGDIA, RPL10A, UBC, RPLP0, CCN1, FOSL2, SOX4, SLC3A2, TNFAIP3, S100A10, RPL13A, PER1, MALAT1, DDIT4, ETS2, HIF1A, THBS1,
JUN, RPS26, TUBB, JUP, FOS, FASN, IER2, CST3, YBX3, ODC1, IGFBP4, STAT3, NDRG1, EPRS1, TUBA1C, TSC22D1, PTMA, HMOX1, B2M, STAT1, DUSP1, MARCKS, ZFP36, TIMP1, H1-2,
EGR1, CSRNP1, RPL19, RPS5, TUBA1B, LGALS3, RPS19, SCD, HES1, CTSB, ITM2C, TMSB10, GRN, GNAI2, GADD45A, PCBP1, RPS27A, PRDX1, HSP90AB1, ID1, ADM, DUSP5, PHLDA1, VEGFA, BTG2,
PNRC1, LITAF, SMIM29, MAT2A, ACTB, EIF1, ATF4, TGFBI, FTL, TPT1, DPYSL2, IFITM3, DNAJA1, EEF1A1, GPX4, ATP1B1, NR4A1, MARCKSL1, COL1A1, P4HB, CLU, RPS14, RTN4, EIF4A2, CSTB,
CDKN1A, RPL18, SERTAD1, S100A6, CD81, CRIP1, SPARC, RPLP2, CFL1, PXDN, RPL38, RHOB, RPS15, TRAF3, CD74, RPS20, BTG1, GDF15, ZFP36L2, NR4A2, TOB1, GPI, KLF10, RPS15A, RPL12,
RPS28, MRPS12, MRPS7, CITED2, RPS10, IFRD1, HSPA8, SLC2A1, CD9, COLEC11, CCNL1, ATF3, LMNA, MLF2, RPL11, TUBB2A, BHLHE40, FOSB, S100A4, PKN1, DLC1, KLF2, ACTG1, IER3, EMP3,
TNFRSF12A, DDX5, SERPINE1, CALM1, H1-0, EIF4A1, CKB, PGK1, MCL1, KDM6B, PRNP, HSPD1, DBI, PSAP, BRD2, ANXA2, LDLR, RPS3, RPL3, ZYX, ERRFI1, DDR2, RACK1, EEF2

Gene list: JUND
